# membrane-bounded organelle (part 3 of 3)

Organism: Homo sapiens
Source: Harmonizome dataset GO Cellular Component Annotations 2015
Set type: cellular component

Organized structure of distinctive morphology and function, bounded by a single or double lipid bilayer membrane. Includes the nucleus, mitochondria, plastids, vacuoles, and vesicles. Excludes the plasma membrane. (Gene Ontology, GO_0043227)

Genes, continued:
RFC2, RFC3, RFC4, RFC5, RFFL, RFK, RFNG, RFTN1, RFWD3, RFX1, RFX2, RFX3, RFX4, RFX5, RFX6, RFX7, RFX8, RFXAP, RGCC, RGL4, RGMA, RGMB, RGN, RGS10, RGS12,
RGS13, RGS14, RGS17, RGS19, RGS2, RGS20, RGS22, RGS4, RGS6, RGS7, RGS7BP, RGS9, RHBDD1, RHBDD2, RHCG, RHEB, RHNO1, RHO, RHOA, RHOB, RHOBTB3, RHOC, RHOD, RHOF, RHOG,
RHOJ, RHOQ, RHOT1, RHOT2, RHOXF1, RHOXF2, RHOXF2B, RHPN2, RIBC2, RIDA, RIF1, RILP, RILPL2, RIMS2, RIN3, RING1, RINL, RINT1, RIOX1, RIOX2, RIPK1, RIPK3, RIPOR1, RIPOR2, RIPPLY1,
RIPPLY2, RIPPLY3, RIT2, RITA1, RLF, RLIM, RMDN1, RMDN2, RMDN3, RMI1, RMI2, RMND1, RMP64, RNASE1, RNASE2, RNASE3, RNASE4, RNASE6, RNASE7, RNASEH1, RNASEH2A, RNASEH2B, RNASEH2C, RNASEL, RNASET2,
RND2, RND3, RNF10, RNF103, RNF11, RNF111, RNF112, RNF114, RNF122, RNF126, RNF128, RNF130, RNF138, RNF139, RNF14, RNF144A, RNF146, RNF149, RNF151, RNF152, RNF168, RNF169, RNF17, RNF187, RNF19B,
RNF2, RNF20, RNF216, RNF25, RNF32, RNF34, RNF38, RNF4, RNF40, RNF6, RNF7, RNF8, RNGTT, RNH1, RNMT, RNPC3, RNPEP, RNPS1, ROBO2, ROBO4, ROCK2, ROMO1, ROPN1, RORA, RORC,
RP2, RP9, RPA1, RPA2, RPA4, RPAIN, RPAP1, RPAP2, RPE, RPE65, RPF2, RPGR, RPH3A, RPIA, RPL10, RPL10A, RPL10L, RPL11, RPL12, RPL13, RPL13A, RPL14, RPL15, RPL18, RPL22,
RPL23, RPL23A, RPL24, RPL26, RPL26L1, RPL27, RPL28, RPL3, RPL30, RPL31, RPL34, RPL35A, RPL37A, RPL4, RPL5, RPL6, RPL7, RPL7A, RPL9, RPLP0, RPLP1, RPLP2, RPN1, RPN2, RPP25L,
RPP30, RPP38, RPP40, RPRD1B, RPS10, RPS11, RPS13, RPS14, RPS15, RPS15A, RPS16, RPS17, RPS18, RPS19, RPS2, RPS20, RPS24, RPS25, RPS27, RPS27A, RPS27L, RPS28, RPS29, RPS3, RPS3A,
RPS4X, RPS4Y1, RPS5, RPS6, RPS6KA1, RPS6KA2, RPS6KA3, RPS6KA4, RPS6KA5, RPS6KA6, RPS6KB1, RPS6KB2, RPS6KC1, RPS6KL1, RPS7, RPS8, RPS9, RPSA, RPTOR, RPUSD4, RRAGA, RRAGB, RRAGC, RRAGD, RRAS,
RRAS2, RRBP1, RREB1, RRM1, RRM2, RRM2B, RRN3, RRP1, RRP15, RRP1B, RRP36, RRP8, RRP9, RRS1, RSAD1, RSAD2, RSBN1, RSBN1L, RSF1, RSL24D1, RSPH1, RSPH4A, RSPO1, RSRC1, RSU1,
RTCA, RTCB, RTEL1, RTL10, RTN2, RTN3, RTN4, RTN4IP1, RTN4R, RTN4RL1, RTN4RL2, RTRAF, RUBCN, RUFY1, RUFY2, RUMY1, RUNX1, RUNX1T1, RUNX3, RUSC1, RUSC2, RUVBL1, RUVBL2, RWDD3, RXRA,
RXRB, RXYLT1, RYK, RYR1, RYR2, S100A1, S100A10, S100A11, S100A12, S100A13, S100A14, S100A16, S100A4, S100A5, S100A6, S100A7, S100A8, S100A9, S100B, S100P, S100PBP, S1PR1, SAA1, SAA2, SAA4,
SACK1G, SACM1L, SACS, SAE1, SAFB, SAFB2, SAGE1, SALL1, SALL3, SALL4, SAMD11, SAMD4B, SAMD9, SAMD9L, SAMHD1, SAMM50, SAMSN1, SAP25, SAP30BP, SAPCD2, SAR1A, SARDH, SARM1, SARNP, SARS1,
SARS2, SART1, SART3, SASH3, SAT2, SATB1, SAV1, SAXO6, SAYSD1, SBDS, SBF1, SBSN, SCAF1, SCAF11, SCAI, SCAMP1, SCAMP2, SCAMP3, SCAND1, SCAND3, SCAP, SCAPER, SCARB1, SCARB2, SCCPDH,
SCD, SCEL, SCFD1, SCG2, SCG5, SCGB1A1, SCGB3A1, SCIN, SCLT1, SCMH1, SCML1, SCML2, SCML4, SCN10A, SCN11A, SCN5A, SCN8A, SCNN1A, SCNN1B, SCNN1G, SCO1, SCO2, SCOC, SCP2, SCPEP1,
SCRIB, SCRN1, SCRN2, SCRT1, SCX, SCYL1, SCYL2, SCYL3, SDAD1, SDC1, SDC4, SDCBP, SDCBP2, SDF4, SDHA, SDHAF1, SDHAF2, SDHB, SDHC, SDHD, SDK1, SDR39U1, SDS, SDSL, SEC11A,
SEC13, SEC14L1, SEC14L2, SEC14L3, SEC16A, SEC16B, SEC22B, SEC22C, SEC23A, SEC23B, SEC23IP, SEC31A, SEC61A1, SEC61B, SEC62, SEC63, SECISBP2, SECTM1, SEL1L3, SELENBP1, SELENOF, SELENOK, SELENOM, SELENOP, SELENOS,
SEMA3B, SEMA3C, SEMA3G, SEMA4F, SEMA5A, SEMG1, SEMG2, SENP1, SENP3, SENP5, SENP7, SENP8, SEPSECS, SEPTIN11, SEPTIN2, SEPTIN4, SEPTIN5, SEPTIN6, SEPTIN7, SERAC1, SERBP1, SERF2, SERGEF, SERHL2, SERINC1,
SERINC2, SERINC3, SERINC5, SERP1, SERPINA1, SERPINA10, SERPINA3, SERPINA4, SERPINA5, SERPINA6, SERPINA7, SERPINB1, SERPINB10, SERPINB12, SERPINB13, SERPINB3, SERPINB4, SERPINB5, SERPINB6, SERPINB8, SERPINB9, SERPINC1, SERPIND1, SERPINE1, SERPINE2,
SERPINF1, SERPINF2, SERPING1, SERPINH1, SERPINI1, SERPINI2, SERTAD2, SERTAD3, SERTAD4, SESN1, SESN2, SESN3, SET, SETBP1, SETD1A, SETD6, SETDB1, SETDB2, SETMAR, SETSIP, SETX, SEZ6, SF1, SF3B1, SF3B5,
SFMBT1, SFMBT2, SFN, SFPQ, SFR1, SFRP1, SFRP4, SFSWAP, SFT2D2, SFTPB, SFTPC, SFTPD, SFXN1, SFXN3, SFXN4, SGCE, SGIP1, SGK1, SGK2, SGMS1, SGMS2, SGPL1, SGPP2, SGSH, SGSM1,
SH2B1, SH3BGRL, SH3BGRL2, SH3BGRL3, SH3BP4, SH3BP5, SH3D19, SH3GL2, SH3GL3, SH3GLB1, SH3GLB2, SH3RF1, SH3TC2, SHARPIN, SHBG, SHH, SHISA5, SHMT1, SHMT2, SHOC2, SHOX, SHOX2, SHPRH, SHROOM2, SI,
SIAE, SIAH1, SIAH2, SIAH3, SIK2, SIL1, SIM1, SIN3A, SIN3B, SIPA1, SIRPA, SIRPB1, SIRT1, SIRT2, SIRT3, SIRT4, SIRT5, SIRT6, SIRT7, SIT1, SIVA1, SIX1, SIX2, SIX3, SIX4,
SIX5, SIX6, SKAP1, SKI, SKIC2, SKIC3, SKIC8, SKIDA1, SKIL, SKOR1, SKOR2, SKP1, SKP2, SLA, SLA2, SLAMF1, SLAMF6, SLBP, SLC10A2, SLC11A1, SLC11A2, SLC12A1, SLC12A2, SLC12A3, SLC12A9,
SLC13A2, SLC13A3, SLC15A2, SLC15A3, SLC16A1, SLC16A13, SLC18A2, SLC1A1, SLC1A4, SLC1A5, SLC1A6, SLC20A2, SLC22A11, SLC22A12, SLC22A13, SLC22A2, SLC22A4, SLC22A5, SLC22A6, SLC22A8, SLC23A1, SLC24A5, SLC25A1, SLC25A10, SLC25A11,
SLC25A12, SLC25A13, SLC25A14, SLC25A17, SLC25A19, SLC25A20, SLC25A22, SLC25A24, SLC25A25, SLC25A26, SLC25A27, SLC25A3, SLC25A30, SLC25A31, SLC25A36, SLC25A4, SLC25A42, SLC25A5, SLC25A6, SLC26A11, SLC26A2, SLC26A4, SLC26A6, SLC26A7, SLC26A9,
SLC27A1, SLC27A2, SLC27A5, SLC2A1, SLC2A14, SLC2A3, SLC2A4, SLC2A4RG, SLC2A5, SLC2A8, SLC30A1, SLC30A2, SLC30A3, SLC30A4, SLC30A5, SLC30A6, SLC30A7, SLC30A8, SLC30A9, SLC31A1, SLC31A2, SLC34A1, SLC35A1, SLC35A2, SLC35A3,
SLC35B1, SLC35B2, SLC35B3, SLC35B4, SLC35C1, SLC35F6, SLC35G2, SLC35H1, SLC36A1, SLC36A2, SLC37A2, SLC37A4, SLC38A1, SLC38A10, SLC38A11, SLC38A9, SLC39A13, SLC39A14, SLC39A2, SLC39A4, SLC39A5, SLC39A6, SLC39A7, SLC3A1, SLC3A2,
SLC40A1, SLC44A1, SLC44A2, SLC44A4, SLC46A3, SLC47A1, SLC4A1, SLC4A1AP, SLC4A4, SLC50A1, SLC5A1, SLC5A10, SLC5A12, SLC5A2, SLC5A5, SLC5A8, SLC5A9, SLC66A1, SLC66A3, SLC6A13, SLC6A14, SLC6A17, SLC6A19, SLC7A11, SLC7A5,
SLC7A6OS, SLC7A8, SLC8A3, SLC9A1, SLC9A3, SLC9A6, SLC9A7, SLC9A9, SLCO4C1, SLF1, SLF2, SLFN11, SLFN5, SLIRP, SLIT2, SLIT3, SLK, SLMAP, SLN, SLPI, SLU7, SLURP1, SMAD1, SMAD2, SMAD3,
SMAD4, SMAD5, SMAD6, SMAD7, SMAD9, SMARCA1, SMARCA2, SMARCA4, SMARCA5, SMARCAL1, SMARCB1, SMARCD2, SMARCD3, SMARCE1, SMC1A, SMC2, SMC3, SMC4, SMC5, SMC6, SMCP, SMG1, SMG5, SMG6, SMG7,
SMIM1, SMIM14, SMIM24, SMNDC1, SMO, SMOX, SMPD1, SMPD4, SMPDL3A, SMPDL3B, SMPX, SMR3B, SMS, SMU1, SMUG1, SMURF1, SMURF2, SMYD1, SMYD2, SNAI1, SNAI2, SNAI3, SNAP23, SNAP25, SNAP91,
SNAPC2, SNAPC3, SNAPC4, SNAPC5, SNAPIN, SNCA, SNCAIP, SNCB, SNCG, SND1, SNED1, SNF8, SNRK, SNRNP200, SNRNP25, SNRNP35, SNRNP70, SNRPB, SNRPD1, SNRPD2, SNRPD3, SNRPE, SNTB2, SNTG1, SNU13,
SNUPN, SNURF, SNW1, SNX1, SNX10, SNX11, SNX12, SNX13, SNX16, SNX17, SNX18, SNX2, SNX20, SNX27, SNX29, SNX3, SNX30, SNX32, SNX33, SNX6, SNX7, SNX8, SNX9, SOAT1, SOAT2,
SOCS1, SOCS7, SOD1, SOD2, SOD3, SOHLH1, SORBS1, SORBS2, SORBS3, SORD, SORL1, SORT1, SOST, SOX1, SOX10, SOX11, SOX12, SOX13, SOX15, SOX17, SOX18, SOX2, SOX21, SOX3, SOX30,
SOX4, SOX6, SOX7, SOX8, SOX9, SP1, SP100, SP110, SP140, SP140L, SP2, SP3, SP5, SP6, SP7, SP8, SP9, SPACA3, SPACA4, SPACA7, SPACA9, SPACDR, SPAG16, SPAG5, SPAG6,
SPAG7, SPAG8, SPAG9, SPANXB1, SPANXC, SPANXD, SPARC, SPARCL1, SPAST, SPATA16, SPATA18, SPATA2, SPATA24, SPATA31F1, SPATA31H1, SPATA33, SPATS2L, SPC24, SPC25, SPCS3, SPDEF, SPDL1, SPDYA, SPDYC, SPECC1,
SPEF2, SPEG, SPEN, SPESP1, SPG11, SPG21, SPG7, SPHK1, SPHKAP, SPIB, SPIC, SPIN1, SPIN2A, SPIN2B, SPINK1, SPINK5, SPINT1, SPIRE1, SPMAP2, SPMIP6, SPMIP9, SPO11, SPON2, SPOP, SPOPL,
SPP1, SPP2, SPPL2A, SPPL3, SPR, SPRR1B, SPRR3, SPRTN, SPRY4, SPRYD4, SPTAN1, SPTBN1, SPTBN4, SPTBN5, SPTLC2, SPX, SPZ1, SQSTM1, SRA1, SRC, SRCAP, SRD5A3, SREBF1, SREBF2, SRF,
SRFBP1, SRGAP2, SRGN, SRI, SRP14, SRP19, SRP54, SRP68, SRP72, SRP9, SRPK1, SRPK2, SRPRA, SRPX, SRRM1, SRRM4, SRRT, SRSF1, SRSF10, SRSF11, SRSF2, SRSF4, SRSF5, SRSF7, SRSF8,
SRY, SS18, SS18L1, SSB, SSBP1, SSBP2, SSBP3, SSBP4, SSC4D, SSH3, SSNA1, SSPN, SSR1, SSR2, SSR4, SSRP1, SSU72, SSX1, SSX2IP, SSX3, SSX5, SSX7, ST13, ST14, ST18,
ST3GAL1, ST3GAL4, ST3GAL6, ST6GAL1, ST8SIA2, STAG1, STAG2, STAG3, STAM2, STAMBP, STAP1, STARD3, STARD3NL, STARD4, STARD7, STARD9, STAT1, STAT3, STAT5B, STAU1, STAU2, STC1, STC2, STEAP1, STEAP1B,
STEAP2, STEAP3, STEAP4, STH, STIM1, STIM2, STING1, STIP1, STK10, STK11, STK11IP, STK16, STK17A, STK17B, STK24, STK25, STK26, STK3, STK31, STK36, STK38, STK39, STK4, STMN1, STMN2,
STMN3, STMN4, STN1, STOM, STON2, STOX1, STPG1, STRA8, STRADA, STRADB, STRAP, STRBP, STRIP1, STRN3, STS, STT3B, STUB1, STX10, STX11, STX12, STX16, STX17, STX18, STX19, STX1A,
STX1B, STX2, STX3, STX4, STX5, STX6, STX7, STX8, STXBP1, STXBP2, STXBP3, STXBP4, STXBP5, STYX, SUB1, SUCLA2, SUCLG1, SUCLG2, SUCNR1, SUCO, SUDS3, SUFU, SUGCT, SUGT1, SULF1,
SULF2, SULT1C2, SULT2B1, SUMO1, SUMO2, SUMO3, SUMO4, SUN1, SUPT16H, SUPT3H, SUPT4H1, SUPT5H, SUPT6H, SUPT7L, SUPV3L1, SURF2, SURF4, SUSD2, SUV39H1, SUZ12, SV2A, SV2B, SV2C, SVIL, SVIP,
SVOP, SWAP70, SWI5, SWSAP1, SYAP1, SYBU, SYCE3, SYCP1, SYCP2, SYCP3, SYF2, SYK, SYN1, SYN3, SYNCRIP, SYNDIG1L, SYNE1, SYNE2, SYNE3, SYNGR1, SYNGR2, SYNGR3, SYNJ2BP, SYNPO2, SYNPO2L,
SYNRG, SYP, SYPL1, SYPL2, SYS1, SYT1, SYT11, SYT13, SYT17, SYT2, SYT3, SYT4, SYT5, SYT7, SYT8, SYT9, SYTL1, SYTL2, SYTL3, SYTL4, SYTL5, SYVN1, SZT2, TAB3, TAC3,
TACC1, TACC2, TACO1, TACR3, TACSTD2, TADA2A, TADA3, TAF10, TAF11, TAF13, TAF15, TAF1A, TAF1B, TAF3, TAF5, TAF5L, TAF6, TAF6L, TAF7, TAF8, TAFA1, TAFAZZIN, TAGLN2, TAGLN3, TAL1,
TALDO1, TANGO2, TAOK1, TAOK2, TAP1, TAPBP, TARBP1, TARBP2, TARDBP, TARS1, TAS2R16, TASOR2, TAT, TATDN1, TATDN3, TAX1BP1, TAX1BP3, TBATA, TBC1D1, TBC1D10A, TBC1D14, TBC1D15, TBC1D17, TBC1D2, TBC1D20,
TBC1D21, TBC1D25, TBC1D4, TBC1D5, TBC1D7, TBCA, TBL1X, TBL1XR1, TBL2, TBL3, TBP, TBPL2, TBR1, TBX1, TBX10, TBX18, TBX19, TBX2, TBX20, TBX21, TBX22, TBX3, TBX4, TBX5, TBX6,
TBXA2R, TBXT, TC2N, TCAIM, TCEA1, TCEA3, TCEAL1, TCEAL2, TCEAL3, TCEAL4, TCEAL5, TCEAL7, TCEAL8, TCEANC, TCEANC2, TCERG1, TCF12, TCF15, TCF19, TCF20, TCF21, TCF23, TCF24, TCF25, TCF3,
TCF4, TCF7, TCF7L1, TCF7L2, TCFL5, TCHP, TCIRG1, TCL1A, TCN2, TCOF1, TCP1, TCP10L, TCTN3, TDG, TDP1, TDP2, TDRD3, TDRD6, TDRD9, TDRKH, TDRP, TEAD1, TEAD2, TECR, TECTA,
TEF, TEFM, TEKT1, TEKT2, TEKT3, TEKT4, TEKT5, TEKTL1, TELO2, TEN1, TENM1, TENM4, TENT4A, TEPSIN, TERF1, TERF2, TERF2IP, TES, TESC, TESK2, TESMIN, TET1, TET3, TEX14, TEX22,
TEX261, TEX264, TEX35, TF, TFAM, TFAP2A, TFAP2B, TFAP2C, TFAP2D, TFAP2E, TFAP4, TFCP2, TFCP2L1, TFDP2, TFDP3, TFE3, TFEB, TFF2, TFF3, TFG, TFPI, TFPI2, TFPT, TFRC, TGFA,
TGFB1, TGFB2, TGFB3, TGFBI, TGFBR1, TGFBR3, TGIF2LX, TGIF2LY, TGM1, TGM2, TGM3, TGM4, TGOLN2, TGS1, TH, THAP1, THAP12, THAP5, THBS1, THBS2, THBS4, THEM4, THEMIS, THEMIS2, THG1L,
THNSL1, THOC1, THOC3, THOC5, THOC6, THOC7, THRA, THRAP3, THRB, THSD4, THSD7A, THY1, THYN1, TIAL1, TIAM2, TICRR, TIGD1, TIGD2, TIGD3, TIGD4, TIGD5, TIGD6, TIGD7, TIMCC, TIMELESS,
TIMM10, TIMM13, TIMM23, TIMM44, TIMM50, TIMM8A, TIMM9, TIMMDC1, TIMP1, TIMP2, TIMP3, TINAGL1, TINF2, TIPARP, TIPIN, TIPRL, TIRAP, TJAP1, TJP1, TJP3, TKFC, TKT, TKTL1, TLCD3B, TLE1,
TLE2, TLE3, TLE4, TLE5, TLE6, TLK1, TLK2, TLN1, TLR7, TLR9, TLX1, TLX2, TLX3, TM7SF2, TM7SF3, TM9SF2, TMA16, TMBIM1, TMBIM6, TMC4, TMC5, TMC6, TMC8, TMCO1, TMCO2,
TMCO6, TMED1, TMED10, TMED2, TMED3, TMED4, TMED5, TMED9, TMEM100, TMEM106A, TMEM106B, TMEM109, TMEM115, TMEM117, TMEM119, TMEM126A, TMEM127, TMEM132A, TMEM135, TMEM143, TMEM150A, TMEM150B, TMEM150C, TMEM160, TMEM165,
TMEM168, TMEM186, TMEM187, TMEM190, TMEM192, TMEM198, TMEM205, TMEM214, TMEM235, TMEM247, TMEM250, TMEM256, TMEM33, TMEM35A, TMEM38A, TMEM38B, TMEM43, TMEM50A, TMEM50B, TMEM52B, TMEM53, TMEM59, TMEM63A, TMEM64, TMEM65,
TMEM70, TMEM89, TMEM8B, TMEM9, TMEM97, TMEM98, TMF1, TMLHE, TMPO, TMPRSS11B, TMPRSS11D, TMPRSS2, TMPRSS3, TMT1A, TMTC1, TMTC2, TMX1, TMX3, TMX4, TNF, TNFAIP1, TNFAIP3, TNFRSF1A, TNFRSF1B, TNFRSF8,
TNFSF10, TNFSF13, TNIK, TNIP1, TNIP2, TNK2, TNKS, TNKS2, TNNC1, TNNI2, TNP1, TNP2, TNPO1, TNPO2, TNPO3, TNR, TNRC18, TNXB, TOB1, TOB2, TOE1, TOLLIP, TOM1, TOM1L1, TOM1L2,
TOMM20, TOMM22, TOMM34, TOMM40, TOMM5, TOMM6, TOMM7, TOMM70, TOP1, TOP1MT, TOP2A, TOP2B, TOP3A, TOP3B, TOPBP1, TOPORS, TOR1A, TOR1AIP1, TOR1AIP2, TOR1B, TOR3A, TOX, TOX2, TOX3, TP53,
TP53AIP1, TP53BP1, TP53BP2, TP53I3, TP53INP1, TP53INP2, TP53RK, TP53TG5, TP63, TP73, TPBG, TPD52, TPI1, TPM3, TPM4, TPMT, TPO, TPP1, TPP2, TPPP, TPPP3, TPR, TPRG1L, TPRKB, TPRX1,
TPST2, TPT1, TPX2, TRA2A, TRA2B, TRABD2B, TRADD, TRAF3, TRAF4, TRAF6, TRAF7, TRAK1, TRAK2, TRAM1, TRAP1, TRAPPC1, TRAPPC11, TRAPPC12, TRAPPC2, TRAPPC2L, TRAPPC3, TRAPPC3L, TRAPPC4, TRAPPC5, TRAPPC6A,
TRAPPC6B, TRAPPC9, TRDMT1, TRDN, TREH, TREM2, TREML1, TRERF1, TREX1, TREX2, TRH, TRHDE, TRIAP1, TRIB1, TRIB2, TRIB3, TRIM11, TRIM21, TRIM22, TRIM23, TRIM24, TRIM27, TRIM28, TRIM3, TRIM31,
TRIM32, TRIM33, TRIM35, TRIM36, TRIM37, TRIM39, TRIM47, TRIM55, TRIM59, TRIM63, TRIM68, TRIM69, TRIM7, TRIM8, TRIM9, TRIOBP, TRIP10, TRIP11, TRIP12, TRIP13, TRIP4, TRIP6, TRIT1, TRMT10A, TRMT10C,
TRMT112, TRMT2B, TRMT5, TRMT6, TRMT61A, TRMT61B, TRMU, TRNAU1AP, TRNP1, TRNT1, TRO, TRPC7, TRPM4, TRPS1, TRPV2, TRPV6, TRRAP, TSBP1, TSC1, TSC2, TSC22D1, TSC22D3, TSC22D4, TSEN34, TSFM,
TSG101, TSHZ1, TSHZ2, TSHZ3, TSKS, TSLIG1, TSLIG3B, TSN, TSNAX, TSPAN1, TSPAN15, TSPAN3, TSPAN6, TSPAN8, TSPO, TSPO2, TSPOAP1, TSPY2, TSPY4, TSPY8, TSPYL1, TSPYL2, TSPYL4, TSPYL5, TSPYL6,
TSR2, TSSK1B, TSSK2, TSSK3, TSSK4, TSSK6, TST, TSTD1, TTBK1, TTBK2, TTC1, TTC19, TTC3, TTC38, TTF1, TTLL5, TTN, TTPA, TTR, TTYH3, TUB, TUBA1A, TUBA1B, TUBA1C, TUBA3E,
TUBA4A, TUBB, TUBB1, TUBB2A, TUBB2B, TUBB3, TUBB4A, TUBB4B, TUBB6, TUBB8, TUBG1, TUBGCP4, TUBGCP6, TUFM, TULP3, TUSC2, TUSC3, TUT4, TWF2, TWIST1, TWIST2, TWSG1, TXK, TXN, TXN2,
TXNDC11, TXNDC16, TXNDC17, TXNDC2, TXNDC5, TXNDC8, TXNDC9, TXNIP, TXNL1, TXNRD1, TXNRD2, TXNRD3, TYK2, TYMS, TYR, TYRO3, TYRP1, TYSND1, U2SURP, UACA, UBA1, UBA2, UBA3, UBA5, UBA52,
UBA7, UBAC1, UBAC2, UBAP1, UBASH3A, UBASH3B, UBB, UBC, UBD, UBE2B, UBE2D2, UBE2D3, UBE2E1, UBE2E3, UBE2G1, UBE2G2, UBE2I, UBE2J2, UBE2K, UBE2L3, UBE2M, UBE2N, UBE2NL, UBE2O, UBE2Q1,
UBE2T, UBE2V2, UBE2W, UBE3A, UBE3B, UBE3C, UBE4B, UBIAD1, UBL3, UBL5, UBLCP1, UBN1, UBOX5, UBP1, UBQLN1, UBQLN2, UBQLN4, UBR5, UBTFL1, UBXN1, UBXN2A, UBXN2B, UBXN4, UBXN6, UCHL1,
UCHL3, UCHL5, UCK2, UCKL1, UCP1, UCP3, UEVLD, UFC1, UFD1, UFL1, UFM1, UFSP1, UFSP2, UGDH, UGGT1, UGGT2, UGP2, UGT1A1, UGT1A10, UGT1A3, UGT1A4, UGT1A6, UGT1A7, UGT1A8, UGT1A9,
UGT2A3, UGT2B10, UGT2B11, UGT2B15, UGT2B17, UGT2B28, UGT2B4, UGT2B7, UGT3A2, UGT8, UHMK1, UHRF1, UHRF2, UIMC1, ULBP1, ULK1, UMOD, UMPS, UNC13B, UNC13D, UNC45A, UNC93B1, UNCX, UNG, UNKL,
UPB1, UPF1, UPF2, UPF3A, UPF3B, UPK1A, UPK1B, UPK2, UPK3A, UPK3B, UPRT, UQCC1, UQCC2, UQCC5, UQCR10, UQCRC1, UQCRC2, UQCRFS1, UQCRH, UQCRQ, URAD, URB2, URGCP, URI1, URM1,
UROS, USB1, USE1, USF1, USF2, USO1, USP1, USP10, USP11, USP13, USP14, USP15, USP16, USP17L1, USP17L10, USP17L11, USP17L12, USP17L13, USP17L17, USP17L18, USP17L19, USP17L2, USP17L20, USP17L21, USP17L22,
USP17L3, USP17L4, USP17L5, USP17L7, USP17L8, USP18, USP2, USP25, USP26, USP28, USP29, USP30, USP31, USP32, USP33, USP34, USP36, USP37, USP4, USP40, USP44, USP47, USP48, USP49, USP5,
USP6, USP6NL, USP7, USP8, UTF1, UTP15, UTP18, UTP3, UTRN, UTS2R, UTY, UVRAG, UXS1, UXT, VAC14, VAMP1, VAMP2, VAMP3, VAMP4, VAMP5, VAMP7, VAMP8, VANGL2, VAPA, VAPB,
VARS1, VARS2, VASH1, VASN, VASP, VAT1, VAV3, VAX1, VAX2, VBP1, VCAM1, VCAN, VCL, VCP, VCPIP1, VCX, VCX3A, VCX3B, VDAC1, VDAC2, VDAC3, VDR, VEGFA, VENTX, VEZF1,
VEZT, VGF, VGLL1, VGLL2, VGLL3, VGLL4, VHL, VIL1, VIM, VIPAS39, VIRMA, VMA21, VMA22, VMO1, VMP1, VNN1, VOPP1, VPREB3, VPS11, VPS13A, VPS13C, VPS13D, VPS16, VPS18, VPS25,
VPS26A, VPS26B, VPS26C, VPS28, VPS29, VPS33A, VPS33B, VPS35, VPS35L, VPS36, VPS37A, VPS37B, VPS37C, VPS37D, VPS41, VPS45, VPS4A, VPS4B, VPS50, VPS51, VPS52, VPS53, VPS54, VPS72, VRK1,
VRK2, VRK3, VSIG4, VSX1, VSX2, VTA1, VTI1A, VTI1B, VTN, VWA1, VWA2, VWA5A, VWA8, VWF, WAC, WAPL, WARS1, WAS, WASF2, WASF3, WASHC1, WASHC2A, WASHC2C, WASHC3, WASHC4,
WASHC5, WASL, WBP11, WDFY1, WDFY3, WDR1, WDR11, WDR3, WDR33, WDR4, WDR44, WDR48, WDR5, WDR55, WDR62, WDR74, WDR77, WDTC1, WEE1, WFDC2, WFS1, WHR1, WIPF1, WIPI1, WIPI2,
WIZ, WNT5A, WNT5B, WNT9A, WRAP53, WRNIP1, WT1, WTAP, WTIP, WWC1, WWOX, WWP1, WWP2, WWTR1, XAB2, XAF1, XBP1, XDH, XIAP, XPA, XPC, XPNPEP1, XPNPEP2, XPNPEP3, XPO1,
XPO5, XPO6, XPO7, XPR1, XRCC1, XRCC3, XRCC4, XRCC5, XRCC6, XRN1, XRN2, XRRA1, XYLB, YAF2, YAP1, YARS1, YARS2, YBEY, YBX1, YBX2, YBX3, YES1, YIF1A, YIPF1, YIPF2,
YIPF3, YIPF4, YIPF5, YIPF6, YKT6, YLPM1, YPEL1, YRDC, YTHDC1, YTHDC2, YWHAB, YWHAE, YWHAG, YWHAH, YWHAQ, YWHAZ, YY1, YY1AP1, YY2, ZBED4, ZBED6, ZBP1, ZBTB1, ZBTB12, ZBTB14,
ZBTB16, ZBTB18, ZBTB2, ZBTB20, ZBTB21, ZBTB22, ZBTB24, ZBTB3, ZBTB32, ZBTB33, ZBTB35, ZBTB37, ZBTB38, ZBTB39, ZBTB4, ZBTB40, ZBTB41, ZBTB42, ZBTB43, ZBTB44, ZBTB45, ZBTB46, ZBTB47, ZBTB49, ZBTB5,
ZBTB6, ZBTB7A, ZBTB7B, ZBTB8A, ZBTB8B, ZBTB9, ZC3H12D, ZC3H14, ZC3H3, ZC3H7A, ZC3H7B, ZC3H8, ZC3HAV1, ZC3HC1, ZC4H2, ZCCHC17, ZCCHC7, ZCCHC8, ZDHHC1, ZDHHC11, ZDHHC12, ZDHHC13, ZDHHC14, ZDHHC15, ZDHHC17,
ZDHHC18, ZDHHC19, ZDHHC2, ZDHHC21, ZDHHC22, ZDHHC3, ZDHHC4, ZDHHC6, ZDHHC7, ZDHHC8, ZDHHC9, ZEB1, ZEB2, ZFAND2A, ZFAND2B, ZFAT, ZFHX2, ZFHX3, ZFHX4, ZFP1, ZFP14, ZFP2, ZFP28, ZFP3, ZFP30,
ZFP36, ZFP36L1, ZFP36L2, ZFP37, ZFP41, ZFP42, ZFP62, ZFP64, ZFP69, ZFP69B, ZFP82, ZFP90, ZFP91, ZFP92, ZFPL1, ZFPM1, ZFPM2, ZFX, ZFY, ZFYVE1, ZFYVE16, ZFYVE21, ZFYVE27, ZFYVE9, ZG16B,
ZGLP1, ZGPAT, ZHX1, ZHX2, ZHX3, ZIC1, ZIC2, ZIC3, ZIC4, ZIC5, ZIK1, ZIM2, ZIM3, ZKSCAN1, ZKSCAN2, ZKSCAN3, ZKSCAN4, ZKSCAN5, ZKSCAN7, ZKSCAN8, ZMAT1, ZMAT2, ZMAT4, ZMIZ1, ZMIZ2,
ZMPSTE24, ZMYM1, ZMYM3, ZMYM4, ZMYM5, ZMYM6, ZMYND11, ZMYND15, ZMYND8, ZNF10, ZNF100, ZNF101, ZNF107, ZNF112, ZNF114, ZNF117, ZNF12, ZNF121, ZNF124, ZNF132, ZNF133, ZNF134, ZNF135, ZNF136, ZNF138,
ZNF14, ZNF140, ZNF141, ZNF142, ZNF146, ZNF148, ZNF154, ZNF155, ZNF157, ZNF16, ZNF160, ZNF165, ZNF169, ZNF17, ZNF174, ZNF18, ZNF180, ZNF181, ZNF182, ZNF184, ZNF189, ZNF19, ZNF195, ZNF197, ZNF2,
ZNF20, ZNF200, ZNF202, ZNF205, ZNF207, ZNF208, ZNF211, ZNF212, ZNF213, ZNF214, ZNF215, ZNF219, ZNF22, ZNF221, ZNF222, ZNF223, ZNF224, ZNF225, ZNF226, ZNF227, ZNF229, ZNF23, ZNF230, ZNF232, ZNF233,
ZNF234, ZNF235, ZNF236, ZNF239, ZNF24, ZNF248, ZNF25, ZNF250, ZNF251, ZNF253, ZNF254, ZNF256, ZNF257, ZNF26, ZNF263, ZNF264, ZNF266, ZNF267, ZNF268, ZNF273, ZNF274, ZNF275, ZNF276, ZNF277, ZNF28,
ZNF280A, ZNF280B, ZNF280C, ZNF280D, ZNF281, ZNF282, ZNF283, ZNF284, ZNF285, ZNF286A, ZNF286B, ZNF287, ZNF292, ZNF296, ZNF3, ZNF30, ZNF300, ZNF302, ZNF304, ZNF311, ZNF316, ZNF317, ZNF319, ZNF32, ZNF320,
ZNF322, ZNF324, ZNF324B, ZNF326, ZNF329, ZNF331, ZNF333, ZNF334, ZNF335, ZNF337, ZNF33A, ZNF33B, ZNF34, ZNF341, ZNF343, ZNF345, ZNF346, ZNF347, ZNF35, ZNF350, ZNF354A, ZNF354B, ZNF358, ZNF362, ZNF366,
ZNF367, ZNF37A, ZNF382, ZNF383, ZNF384, ZNF385B, ZNF385D, ZNF391, ZNF394, ZNF395, ZNF396, ZNF397, ZNF398, ZNF404, ZNF407, ZNF408, ZNF41, ZNF410, ZNF414, ZNF416, ZNF417, ZNF418, ZNF419, ZNF420, ZNF423,
ZNF425, ZNF426, ZNF429, ZNF43, ZNF430, ZNF431, ZNF432, ZNF433, ZNF438, ZNF439, ZNF44, ZNF440, ZNF441, ZNF442, ZNF443, ZNF444, ZNF445, ZNF446, ZNF449, ZNF451, ZNF454, ZNF460, ZNF461, ZNF462, ZNF467,
ZNF468, ZNF469, ZNF471, ZNF479, ZNF48, ZNF483, ZNF484, ZNF485, ZNF486, ZNF488, ZNF490, ZNF491, ZNF492, ZNF493, ZNF496, ZNF497, ZNF500, ZNF501, ZNF502, ZNF503, ZNF507, ZNF510, ZNF511, ZNF512, ZNF512B,
ZNF513, ZNF514, ZNF516, ZNF517, ZNF518A, ZNF518B, ZNF519, ZNF521, ZNF524, ZNF526, ZNF527, ZNF528, ZNF529, ZNF530, ZNF532, ZNF534, ZNF536, ZNF540, ZNF541, ZNF543, ZNF544, ZNF546, ZNF547, ZNF548, ZNF549,
ZNF550, ZNF551, ZNF552, ZNF554, ZNF555, ZNF556, ZNF557, ZNF558, ZNF559, ZNF560, ZNF561, ZNF562, ZNF563, ZNF564, ZNF565, ZNF566, ZNF567, ZNF568, ZNF569, ZNF57, ZNF570, ZNF571, ZNF572, ZNF573, ZNF574,
ZNF575, ZNF576, ZNF577, ZNF578, ZNF579, ZNF580, ZNF581, ZNF582, ZNF583, ZNF584, ZNF585A, ZNF585B, ZNF586, ZNF587, ZNF587B, ZNF589, ZNF593, ZNF594, ZNF596, ZNF597, ZNF599, ZNF600, ZNF605, ZNF607, ZNF609,
ZNF610, ZNF611, ZNF613, ZNF614, ZNF615, ZNF616, ZNF618, ZNF619, ZNF620, ZNF621, ZNF622, ZNF623, ZNF624, ZNF625, ZNF626, ZNF627, ZNF628, ZNF629, ZNF630, ZNF638, ZNF639, ZNF644, ZNF646, ZNF648, ZNF649,
ZNF652, ZNF653, ZNF654, ZNF655, ZNF658, ZNF660, ZNF662, ZNF664, ZNF665, ZNF667, ZNF668, ZNF669, ZNF670, ZNF671, ZNF672, ZNF674, ZNF675, ZNF676, ZNF677, ZNF679, ZNF680, ZNF681, ZNF682, ZNF683, ZNF684,
ZNF687, ZNF688, ZNF689, ZNF69, ZNF691, ZNF692, ZNF695, ZNF696, ZNF697, ZNF699, ZNF7, ZNF70, ZNF700, ZNF701, ZNF703, ZNF705A, ZNF705D, ZNF705G, ZNF707, ZNF708, ZNF709, ZNF71, ZNF710, ZNF711, ZNF713,
ZNF714, ZNF716, ZNF718, ZNF721, ZNF726, ZNF727, ZNF729, ZNF730, ZNF732, ZNF735, ZNF736, ZNF737, ZNF740, ZNF746, ZNF749, ZNF750, ZNF75A, ZNF75D, ZNF76, ZNF761, ZNF763, ZNF764, ZNF765, ZNF766, ZNF77,
ZNF770, ZNF771, ZNF772, ZNF773, ZNF774, ZNF775, ZNF776, ZNF777, ZNF778, ZNF780A, ZNF780B, ZNF781, ZNF782, ZNF784, ZNF785, ZNF786, ZNF787, ZNF79, ZNF790, ZNF791, ZNF792, ZNF793, ZNF799, ZNF8, ZNF80,
ZNF800, ZNF805, ZNF808, ZNF81, ZNF812P, ZNF813, ZNF816, ZNF821, ZNF823, ZNF827, ZNF829, ZNF83, ZNF835, ZNF836, ZNF837, ZNF84, ZNF841, ZNF844, ZNF845, ZNF846, ZNF85, ZNF850, ZNF860, ZNF862, ZNF865,
ZNF875, ZNF878, ZNF879, ZNF883, ZNF891, ZNF90, ZNF91, ZNF92, ZNF93, ZNF98, ZNF99, ZNHIT1, ZNHIT6, ZNRF1, ZP1, ZP2, ZP3, ZPBP, ZPBP2, ZPR1, ZRANB1, ZRANB2, ZSCAN1, ZSCAN10, ZSCAN16,
ZSCAN18, ZSCAN2, ZSCAN20, ZSCAN21, ZSCAN22, ZSCAN23, ZSCAN25, ZSCAN26, ZSCAN29, ZSCAN30, ZSCAN31, ZSCAN32, ZSCAN5A, ZSCAN5B, ZSCAN9, ZSWIM1, ZSWIM7, ZSWIM9, ZW10, ZWINT, ZXDA, ZXDB, ZXDC, ZYX, ZZZ3

Link: http://amigo.geneontology.org/amigo/term/GO:0043227
